Organism: Xenopus laevis
Source: Alliance of Genome Resources disease annotations
Evidence codes: IEA electronic annotation

Associated genes (6):
- vegfa.S (vascular endothelial growth factor A S homeolog): marker via orthology, IEA based on VEGFA (Hsa)
- tnf.L (tumor necrosis factor L homeolog): implicated via orthology, IEA based on TNF (Hsa)
- tnf.S (tumor necrosis factor S homeolog): implicated via orthology, IEA based on TNF (Hsa)
- lta.L (lymphotoxin alpha L homeolog): implicated via orthology, IEA based on LTA (Hsa)
- vegfa.L (vascular endothelial growth factor A L homeolog): marker via orthology, IEA based on VEGFA (Hsa)
- lta.S (lymphotoxin alpha S homeolog): implicated via orthology, IEA based on LTA (Hsa)

Disease: dermatitis herpetiformis
Rare, chronic, papulo-vesicular disease characterized by an intensely pruritic eruption consisting of various combinations of symmetrical, erythematous, papular, vesicular, or bullous lesions. The disease is strongly associated with the presence of HLA-B8 and HLA-DR3 antigens. A variety of different autoantibodies has been detected in small numbers in patients with dermatitis herpetiformis.
Identifier: DOID:8505
Synonyms: dermatosis herpetiformis; Duhring's disease; Duhring disease
Parent terms: is a autoimmune disease of skin and connective tissue; is a vesiculobullous skin disease
